Organism: Homo sapiens
Source: Harmonizome dataset Pathway Commons Protein-Protein Interactions
Set type: interacting protein
Association: protein-protein associations from low-throughput or high-throughput protein-protein interaction data
Measurement: association by data aggregation

Genes (1):
HNF4A

Set: CPT1B
carnitine palmitoyltransferase 1B (muscle). The protein encoded by this gene, a member of the carnitine/choline acetyltransferase family, is the rate-controlling enzyme of the long-chain fatty acid beta-oxidation pathway in muscle mitochondria. This enzyme is required for the net transport of long-chain fatty acyl-CoAs from the cytoplasm into the mitochondria. Multiple transcript variants encoding different isoforms have been found for this gene, and read-through transcripts are expressed from the upstream locus that include exons from this gene. [provided by RefSeq, Jun 2009] (NCBI Entrez Gene Database, 1375)
Link: http://www.ncbi.nlm.nih.gov/gene/1375
